increased collagen level
Rattus norvegicus, Rat Genome Database, Mammalian Phenotype annotations

increased level of the main structural protein of the various connective tissues in animals

Identifier: MP:0020253
Parent terms: is a increased protein level; is a abnormal collagen level

Genes whose perturbation gives this phenotype (2):
- Adamts16 (ADAM metallopeptidase with thrombospondin type 1 motif, 16): PMID:32037220
- Cyp2j4 (cytochrome P450, family 2, subfamily j, polypeptide 4): PMID:29656108
